microRNA set: MPP1
Species: Homo sapiens
Database: miEAA, NPInter mature

microRNAs (12):
hsa-miR-15b-5p, hsa-miR-3140-3p, hsa-miR-3173-3p, hsa-miR-324-3p, hsa-miR-339-5p, hsa-miR-374b-3p, hsa-miR-502-3p, hsa-miR-582-3p, hsa-miR-615-3p, hsa-miR-650, hsa-miR-92a-1-5p, hsa-miR-935
